Organism: Homo sapiens
Source: miEAA, miRPathDB WikiPathways mature

microRNAs (116):
hsa-let-7a-3p, hsa-let-7b-3p, hsa-miR-101-3p, hsa-miR-106a-5p, hsa-miR-106b-5p, hsa-miR-10b-5p, hsa-miR-122-5p, hsa-miR-125a-5p, hsa-miR-125b-1-3p, hsa-miR-125b-5p, hsa-miR-126-3p, hsa-miR-1297, hsa-miR-1299, hsa-miR-1322, hsa-miR-133b, hsa-miR-135a-5p, hsa-miR-135b-5p, hsa-miR-138-5p, hsa-miR-143-3p, hsa-miR-150-3p, hsa-miR-152-3p, hsa-miR-155-3p, hsa-miR-155-5p, hsa-miR-16-5p, hsa-miR-17-5p,
hsa-miR-182-5p, hsa-miR-19a-3p, hsa-miR-200b-3p, hsa-miR-200c-3p, hsa-miR-200c-5p, hsa-miR-203a-3p, hsa-miR-2054, hsa-miR-206, hsa-miR-21-5p, hsa-miR-22-3p, hsa-miR-222-3p, hsa-miR-223-3p, hsa-miR-224-5p, hsa-miR-23a-3p, hsa-miR-24-3p, hsa-miR-26a-1-3p, hsa-miR-26a-5p, hsa-miR-27a-3p, hsa-miR-29a-3p, hsa-miR-29a-5p, hsa-miR-29b-3p, hsa-miR-29c-3p, hsa-miR-3065-5p, hsa-miR-3117-5p, hsa-miR-3144-3p,
hsa-miR-326, hsa-miR-34a-3p, hsa-miR-34c-3p, hsa-miR-3606-5p, hsa-miR-3613-5p, hsa-miR-3620-3p, hsa-miR-3680-5p, hsa-miR-370-5p, hsa-miR-374a-5p, hsa-miR-374b-5p, hsa-miR-409-3p, hsa-miR-422a, hsa-miR-425-5p, hsa-miR-4272, hsa-miR-4273, hsa-miR-429, hsa-miR-4312, hsa-miR-4328, hsa-miR-4465, hsa-miR-451a, hsa-miR-451b, hsa-miR-4531, hsa-miR-4643, hsa-miR-4682, hsa-miR-4697-3p,
hsa-miR-4720-3p, hsa-miR-4804-3p, hsa-miR-486-5p, hsa-miR-490-5p, hsa-miR-494-3p, hsa-miR-495-3p, hsa-miR-5003-5p, hsa-miR-518c-3p, hsa-miR-518c-5p, hsa-miR-518d-5p, hsa-miR-518e-5p, hsa-miR-518f-5p, hsa-miR-519a-5p, hsa-miR-519b-5p, hsa-miR-519c-5p, hsa-miR-520c-5p, hsa-miR-520g-5p, hsa-miR-522-5p, hsa-miR-523-5p, hsa-miR-542-3p, hsa-miR-550a-3p, hsa-miR-5579-5p, hsa-miR-593-5p, hsa-miR-6074, hsa-miR-638,
hsa-miR-6500-3p, hsa-miR-668-3p, hsa-miR-6764-3p, hsa-miR-6824-3p, hsa-miR-6865-3p, hsa-miR-6882-5p, hsa-miR-7156-5p, hsa-miR-7159-5p, hsa-miR-875-3p, hsa-miR-892b, hsa-miR-9-5p, hsa-miR-92a-1-5p, hsa-miR-935, hsa-miR-944, hsa-miR-96-5p, hsa-miR-98-5p

microRNA set: Copper homeostasis
